beta-adrenergic receptor kinase activity
Mus musculus, Gene Ontology annotations

Catalysis of the reaction: [beta-adrenergic receptor] + ATP = [beta-adrenergic receptor]-phosphate + ADP + H+.

Identifier: GO:0047696
Parent terms: is a protein kinase activity
Aspect: molecular function
Evidence codes: IDA direct assay; IEA electronic annotation; ISO sequence orthology; ISS sequence or structural similarity

Genes annotated directly (4):
- Grk2 (G protein-coupled receptor kinase 2): enables, IDA (has input UniProtKB:P07550) PMID:18056263; IEA; ISS; ISO
- Grk6 (G protein-coupled receptor kinase 6): enables, IEA; ISO
- Grk5 (G protein-coupled receptor kinase 5): enables, IEA; ISO
- Grk3 (G protein-coupled receptor kinase 3): enables, IEA; ISS; ISO
